# 2p25.3 microduplication syndrome

Organism: Homo sapiens
Source: Orphanet rare diseases and associated genes

Associated genes (2):
- PXDN (peroxidasin): role in the phenotype, PMID:37188826
- MYT1L (myelin transcription factor 1 like): role in the phenotype, PMID:37188826

Identifier: ORPHA:699850
Parent terms: is a Partial duplication of the short arm of chromosome 2 syndrome; is a Rare syndromic intellectual disability without multiple congenital anomalies/dysmorphic syndrome
